GO term: microglia differentiation
Species: Macaca mulatta
Database: Gene Ontology annotations
Description: The process in which a relatively unspecialized cell acquires specialized features of a microglial cell. Microglia are glial cells that act as the immune cells of the central nervous system. They form part of the supporting structure of this system.
Identifier: GO:0014004
Synonyms: microglial cell differentiation
Parent terms: is a glial cell differentiation; is a macrophage differentiation; part of central nervous system development
Child terms with annotated genes: microglia development (2)
Aspect: biological process
Evidence codes: IEA electronic annotation

Genes annotated directly (3):
- NR3C1 (nuclear receptor subfamily 3 group C member 1): involved in, IEA
- QKI (QKI, KH domain containing RNA binding): involved in, IEA
- VPS54 (VPS54 subunit of GARP complex): involved in, IEA

Further genes annotated to more specific terms (2):
- APP (amyloid beta precursor protein)
- NRROS (negative regulator of reactive oxygen species)
